# FOXR2 (forkhead box R2)

Organism: Homo sapiens
Source: ChEA3 tissue library, prostate
Content: genes co-expressed with the factor in samples of this tissue

Co-expressed genes (300):
CTD-3073N11.7, OR10R1P, OR10D5P, TFAMP2, KRTAP6-1, VN1R92P, OR6C70, TRIM60P9Y, RP11-600G3.1, RP11-134N8.2, CTD-2355J17.2, CTB-10G5.1, AC009237.13, XXBAC-BPGBPG34I8.2, RP11-699A7.1, RPS27P18, OR7D1P, MRPS16P3, AKIRIN1P1, RP11-432M8.19, FECHP1, YWHAEP4, RP11-135M8__A.1, OR5W2, EXTL2P1,
RP5-1033H2.1, CTC-369M3.1, SNX3P1X, RP11-432M8.7, PPP1R2C, OR6C3, RP11-440L16.1, RP11-529A4.16, RP11-226P1.1, RP11-585K6.2, AC009491.1, PDHA2, RP11-379P1.4, GS1-388B5.2, RP11-793H4.1, CTD-2410N18.1, CEACAMP1, MTCYBP15, RP11-419M24.4, MTCO3P30, CTD-2210A23.1, BRD7P1, RP11-404K5.3, C16orf78, RP11-26C10.1,
AC007064.22, AC083760.1, AZU1P1, RP5-1025A1.2, TRIM60, RP5-925F19.1, OR10J4, HNRNPABP1, AC016724.6, OR10U1P, USP9YP20, AK4P5, RP11-444K7.8, MXRA5Y, TRIM64FP, RPL29P29, TRMT112P7, AC087499.4, RPL26P20, RP11-541G7.4, OR5AK3P, RP11-646I19.1, RP1-91N13.1, OR5F1, GU182353.1,
GTSF1L, RP3-343K2.4, RP11-10F11.4, OR5BP1P, RP11-72M10.8, AF038458.4, TULP3P1, RP11-552J9.6, MTCO2P25, OR13C4, RP11-738O11.12, RP11-69I13.1, FTH1P6, PYHIN5P, RP11-1118M6.2, RP11-618I10.2, NDUFB4P10, NCAPGP2, PYDC2, TSPY11P, CTC-320C6.1, RP11-318G8.1, RP11-23J9.3, RP1-281E18.1, DNAJC19P2,
FAM47DP, AF213884.1, FIGLA, RP11-547L9.1, NIPA2P2, CTD-2267G17.2, OR10AF1P, CTC-512J14.1, RP13-146A14.1, RPL30P16, APOOP3, RP13-977E11.1, RP11-647P12.2, RP1-140K8.3, RPF2P2, C2orf69P3, RP13-644M16.2, FABP12, ZDHHC20P3, OR5M6P, RP11-510D21.2, RP5-965K10.3, RP11-40C6.2, OR1M4P, RP11-126O22.7,
CHCHD2P1, RP11-1281K21.9, RP11-313I2.5, VENTXP7, RP1-273P12.1, RP11-421H10.2, RBM48P1, CTD-2282P23.1, RP1-267D11.1, NLRP9P1, CYP4A44P, MRPS36P5, PRPS1L1, RP11-301A5.2, AC092601.1, IGHVIII-67-4, OR5B19P, RP11-301G19.2, RP11-68E19.1, PTCHD3, CYP2C59P, RP11-511P7.4, RNF138P2, RP11-335E8.1, TYRL,
RP13-650G11.1, WBP1LP4, OR10D4P, OR4C48P, RP11-789L4.1, RP11-142L1.3, AE000658.25, CTC-209L16.1, FAM8A5P, RP11-427P5.2, IGKV2D-38, RP11-369J21.11, RP11-485B17.3, OR1A2, IGHVII-60-1, WI2-2221J1.1, PNPT1P2, RP11-77B22.1, TCP11X3P, MTND2P15, ZSCAN5DP, IGLV8OR8-1, DNAJA1P1, RP11-856M7.8, U51561.1,
GK2, CCNJP1, CKS1BP6, AC006070.12, SNRPCP16, RP11-72B4.2, RP11-344N17.12, RP11-561C5.1, MRPL57P7, RPS3AP17, OR1L1, VDAC2P4, SLC10A2, RP3-495O10.1, TTC39DP, RP11-44F14.4, KRTAP8-3P, MTATP6P23, AC000041.8, RP11-505P4.5, RP1-95L4.2, FFAR3, RPL21P108, MTND6P11, MTCYBP12,
LRIG2, LL22NC03-75A1.9, RP11-385N17.3, RP11-58O3.1, PGAM1P9, EDDM3A, TMEM174, RP11-497J7.4, RP5-866L20.2, RP11-138H8.4, ADAM24P, C1DP4, OR4A9P, IGHV3-75, DEFB104B, TUBB8P3, IL6RP1, CYP4F44P, RPL30P6, U66059.29, RP11-338N12.1, ZNF965P, NEUROD4, GS1-164F24.1, CTB-49A3.1,
MTND1P7, OR6U2P, AC006355.3, SMR3A, LCE4A, VIM2P, OR5AQ1P, RP11-463C8.5, RP11-356K22.1, SPDYE4, RP11-140C5.3, RP11-200A13.1, MTCYBP20, SERPINA13P, OR4K2, RP11-9M16.3, GML, AC024082.3, CTD-2117L12.3, TIMM9P3, NIPA2P5, RP3-393P12.1, UBA52P9, PPP1R1AP2, KLF7P1,
RAB9AP1, RAB9AP3, RPL7AP12, RP11-471G13.5, RP5-1068H6.1, RP11-72I2.1, OR8U3, IGKV3D-25, FABP7P2, OR6X1, AC092568.1, NPM1P10, OR1L4, OR4C10P, OR4G4P, GSTA10P, RP11-68D16.1, USP17L27, USP17L28, USP17L29, USP17L30, ZNF299P, MTND6P5, FAM24A, DEFB104A,
DEFB110, NIPA2P4, RP11-812E19.10, OFD1P15Y, TBC1D3P7, SLC25A20P1, RP11-335L23.2, EXOSC3P2, RP3-466I7.1, RP11-232L2.1, TOPORSLP, GPRASP3P1, SCGB1C2, AE000658.30, BECN1P2, RP11-223J6.1, NDUFB10P1, AC006262.11, LRIT2, OR56A1, AC134915.1, CRYGC, RBM22P13, RP11-179D22.1, CTC-523E23.10
